Organism: Homo sapiens
Source: GenCC gene-disease validity submissions

Genes (2):
- FYB1 (FYN binding protein 1): supportive (autosomal recessive, Orphanet) PMID:25876182
- PTPRJ (protein tyrosine phosphatase receptor type J): supportive (autosomal recessive, Orphanet) PMID:30591527

Disease: congenital autosomal recessive small-platelet thrombocytopenia
Identifier: MONDO:0035441
